Organism: Rattus norvegicus
Source: Alliance of Genome Resources disease annotations
Evidence codes: IEA electronic annotation

Associated genes (1):
- Pum1 (pumilio RNA-binding family member 1): implicated via orthology, IEA based on PUM1 (Hsa)

Disease: cerebellar ataxia type 47
An autosomal dominant cerebellar ataxia characterized by adult onset of slowly progressive cerebellar ataxia or in some cases earlier onset of ataxia accompanied by delayed motor development and short stature that has material basis in heterozygous mutation in the PUM1 gene on chromosome 1p35.2.
Identifier: DOID:0111743
Synonyms: PUM1-associated developmental disability-ataxia-seizure syndrome; SCA47; spinocerebellar ataxia 47; spinocerebellar ataxia type 47
Parent terms: is a autosomal dominant intellectual developmental disorder; is a autosomal dominant cerebellar ataxia
